Organism: Homo sapiens
Source: miEAA, TransmiR Transcription factors precursor

microRNAs (642):
hsa-let-7c, hsa-let-7f-2, hsa-let-7g, hsa-let-7i, hsa-mir-101-1, hsa-mir-101-2, hsa-mir-10393, hsa-mir-10394, hsa-mir-10395, hsa-mir-10397, hsa-mir-10399, hsa-mir-103a-1, hsa-mir-103a-2, hsa-mir-10523, hsa-mir-106b, hsa-mir-107, hsa-mir-1178, hsa-mir-1180, hsa-mir-1181, hsa-mir-1183, hsa-mir-1184-1, hsa-mir-12114, hsa-mir-12115, hsa-mir-12119, hsa-mir-12122,
hsa-mir-12127, hsa-mir-12130, hsa-mir-12132, hsa-mir-12133, hsa-mir-12136, hsa-mir-1225, hsa-mir-1226, hsa-mir-1227, hsa-mir-1228, hsa-mir-1229, hsa-mir-1233-1, hsa-mir-1233-2, hsa-mir-1234, hsa-mir-1236, hsa-mir-1244-1, hsa-mir-1248, hsa-mir-1255a, hsa-mir-1255b-2, hsa-mir-1256, hsa-mir-125b-2, hsa-mir-1262, hsa-mir-1271, hsa-mir-1276, hsa-mir-1277, hsa-mir-1278,
hsa-mir-128-1, hsa-mir-1281, hsa-mir-1285-1, hsa-mir-1287, hsa-mir-1288, hsa-mir-1289-1, hsa-mir-1290, hsa-mir-1291, hsa-mir-1293, hsa-mir-1294, hsa-mir-1296, hsa-mir-1302-4, hsa-mir-1303, hsa-mir-1304, hsa-mir-1306, hsa-mir-1307, hsa-mir-1322, hsa-mir-1343, hsa-mir-135b, hsa-mir-140, hsa-mir-1469, hsa-mir-146b, hsa-mir-148b, hsa-mir-151a, hsa-mir-1537,
hsa-mir-1538, hsa-mir-1539, hsa-mir-15a, hsa-mir-15b, hsa-mir-16-1, hsa-mir-16-2, hsa-mir-17, hsa-mir-181a-2, hsa-mir-181b-2, hsa-mir-181c, hsa-mir-181d, hsa-mir-1843, hsa-mir-185, hsa-mir-186, hsa-mir-188, hsa-mir-18a, hsa-mir-1908, hsa-mir-191, hsa-mir-1914, hsa-mir-1915, hsa-mir-195, hsa-mir-196a-2, hsa-mir-196b, hsa-mir-19a, hsa-mir-19b-1,
hsa-mir-20a, hsa-mir-21, hsa-mir-2110, hsa-mir-2116, hsa-mir-2117, hsa-mir-219a-1, hsa-mir-22, hsa-mir-224, hsa-mir-2277, hsa-mir-2278, hsa-mir-2355, hsa-mir-23b, hsa-mir-24-1, hsa-mir-2467, hsa-mir-25, hsa-mir-26a-1, hsa-mir-26a-2, hsa-mir-27b, hsa-mir-28, hsa-mir-2909, hsa-mir-29b-2, hsa-mir-29c, hsa-mir-301a, hsa-mir-3064, hsa-mir-30b,
hsa-mir-30c-1, hsa-mir-30d, hsa-mir-30e, hsa-mir-3115, hsa-mir-3116-1, hsa-mir-3120, hsa-mir-3121, hsa-mir-3122, hsa-mir-3124, hsa-mir-3126, hsa-mir-3127, hsa-mir-3128, hsa-mir-3130-2, hsa-mir-3134, hsa-mir-3136, hsa-mir-3138, hsa-mir-3139, hsa-mir-3140, hsa-mir-3143, hsa-mir-3146, hsa-mir-3150a, hsa-mir-3153, hsa-mir-3157, hsa-mir-3158-1, hsa-mir-3160-1,
hsa-mir-3162, hsa-mir-3163, hsa-mir-3165, hsa-mir-3173, hsa-mir-3175, hsa-mir-3177, hsa-mir-3180-1, hsa-mir-3180-2, hsa-mir-3180-3, hsa-mir-3180-4, hsa-mir-3180-5, hsa-mir-3183, hsa-mir-3184, hsa-mir-3185, hsa-mir-3188, hsa-mir-3189, hsa-mir-3190, hsa-mir-3191, hsa-mir-3192, hsa-mir-3193, hsa-mir-3198-2, hsa-mir-3199-2, hsa-mir-3202-1, hsa-mir-320a, hsa-mir-320b-2,
hsa-mir-324, hsa-mir-330, hsa-mir-339, hsa-mir-33a, hsa-mir-3605, hsa-mir-361, hsa-mir-3610, hsa-mir-3611, hsa-mir-3613, hsa-mir-3614, hsa-mir-3618, hsa-mir-362, hsa-mir-3620, hsa-mir-3649, hsa-mir-3650, hsa-mir-3651, hsa-mir-3652, hsa-mir-3654, hsa-mir-3655, hsa-mir-3657, hsa-mir-3658, hsa-mir-3661, hsa-mir-3662, hsa-mir-3667, hsa-mir-3671,
hsa-mir-3677, hsa-mir-3679, hsa-mir-3684, hsa-mir-3688-2, hsa-mir-3691, hsa-mir-3714, hsa-mir-374a, hsa-mir-378d-2, hsa-mir-378j, hsa-mir-3909, hsa-mir-3912, hsa-mir-3913-1, hsa-mir-3913-2, hsa-mir-3917, hsa-mir-3928, hsa-mir-3936, hsa-mir-3939, hsa-mir-3940, hsa-mir-3941, hsa-mir-3942, hsa-mir-3973, hsa-mir-3978, hsa-mir-423, hsa-mir-425, hsa-mir-4256,
hsa-mir-4258, hsa-mir-4263, hsa-mir-4292, hsa-mir-4295, hsa-mir-4296, hsa-mir-4308, hsa-mir-4312, hsa-mir-4315-1, hsa-mir-4315-2, hsa-mir-4422, hsa-mir-4427, hsa-mir-4434, hsa-mir-4435-1, hsa-mir-4435-2, hsa-mir-4440, hsa-mir-4441, hsa-mir-4442, hsa-mir-4444-1, hsa-mir-4448, hsa-mir-4449, hsa-mir-4451, hsa-mir-4453, hsa-mir-4458, hsa-mir-4466, hsa-mir-4469,
hsa-mir-4470, hsa-mir-4473, hsa-mir-4474, hsa-mir-4479, hsa-mir-4482, hsa-mir-4485, hsa-mir-4498, hsa-mir-4503, hsa-mir-4504, hsa-mir-4508, hsa-mir-4511, hsa-mir-4512, hsa-mir-4516, hsa-mir-4517, hsa-mir-4519, hsa-mir-452, hsa-mir-4520-2, hsa-mir-4522, hsa-mir-4523, hsa-mir-4534, hsa-mir-454, hsa-mir-4633, hsa-mir-4637, hsa-mir-4638, hsa-mir-4640,
hsa-mir-4641, hsa-mir-4642, hsa-mir-4646, hsa-mir-4647, hsa-mir-4651, hsa-mir-4653, hsa-mir-4655, hsa-mir-4657, hsa-mir-4658, hsa-mir-4659a, hsa-mir-4660, hsa-mir-4665, hsa-mir-4666a, hsa-mir-4667, hsa-mir-4673, hsa-mir-4674, hsa-mir-4677, hsa-mir-4678, hsa-mir-4680, hsa-mir-4685, hsa-mir-4687, hsa-mir-4690, hsa-mir-4691, hsa-mir-4695, hsa-mir-4706,
hsa-mir-4707, hsa-mir-4709, hsa-mir-4712, hsa-mir-4714, hsa-mir-4716, hsa-mir-4721, hsa-mir-4723, hsa-mir-4724, hsa-mir-4726, hsa-mir-4727, hsa-mir-4728, hsa-mir-4730, hsa-mir-4731, hsa-mir-4733, hsa-mir-4734, hsa-mir-4738, hsa-mir-4740, hsa-mir-4741, hsa-mir-4742, hsa-mir-4744, hsa-mir-4745, hsa-mir-4750, hsa-mir-4751, hsa-mir-4753, hsa-mir-4754,
hsa-mir-4755, hsa-mir-4757, hsa-mir-4758, hsa-mir-4765, hsa-mir-4766, hsa-mir-4767, hsa-mir-4769, hsa-mir-4771-2, hsa-mir-4775, hsa-mir-4777, hsa-mir-4779, hsa-mir-4781, hsa-mir-4782, hsa-mir-4784, hsa-mir-4786, hsa-mir-4793, hsa-mir-4794, hsa-mir-4795, hsa-mir-4796, hsa-mir-4797, hsa-mir-4799, hsa-mir-4802, hsa-mir-4804, hsa-mir-484, hsa-mir-491,
hsa-mir-497, hsa-mir-4999, hsa-mir-499a, hsa-mir-5001, hsa-mir-5004, hsa-mir-5008, hsa-mir-5009, hsa-mir-500a, hsa-mir-500b, hsa-mir-501, hsa-mir-5010, hsa-mir-502, hsa-mir-5047, hsa-mir-505, hsa-mir-5087, hsa-mir-5088, hsa-mir-5091, hsa-mir-5094, hsa-mir-5187, hsa-mir-5188, hsa-mir-5189, hsa-mir-532, hsa-mir-544b, hsa-mir-545, hsa-mir-548ac,
hsa-mir-548al, hsa-mir-548am, hsa-mir-548ar, hsa-mir-548at, hsa-mir-548aw, hsa-mir-548c, hsa-mir-548d-1, hsa-mir-548e, hsa-mir-548j, hsa-mir-548k, hsa-mir-548l, hsa-mir-548o-2, hsa-mir-548t, hsa-mir-548u, hsa-mir-550a-1, hsa-mir-550a-3, hsa-mir-553, hsa-mir-554, hsa-mir-555, hsa-mir-558, hsa-mir-5580, hsa-mir-5581, hsa-mir-5582, hsa-mir-5584, hsa-mir-5585,
hsa-mir-5588, hsa-mir-567, hsa-mir-568, hsa-mir-5687, hsa-mir-5690, hsa-mir-5692c-2, hsa-mir-5695, hsa-mir-5696, hsa-mir-5697, hsa-mir-5703, hsa-mir-5706, hsa-mir-574, hsa-mir-576, hsa-mir-577, hsa-mir-5787, hsa-mir-579, hsa-mir-580, hsa-mir-581, hsa-mir-582, hsa-mir-586, hsa-mir-589, hsa-mir-590, hsa-mir-591, hsa-mir-593, hsa-mir-597,
hsa-mir-607, hsa-mir-6075, hsa-mir-6077, hsa-mir-6079, hsa-mir-6081, hsa-mir-6089-1, hsa-mir-6089-2, hsa-mir-609, hsa-mir-6090, hsa-mir-611, hsa-mir-612, hsa-mir-6124, hsa-mir-6125, hsa-mir-613, hsa-mir-6132, hsa-mir-6133, hsa-mir-615, hsa-mir-616, hsa-mir-619, hsa-mir-620, hsa-mir-621, hsa-mir-623, hsa-mir-624, hsa-mir-625, hsa-mir-626,
hsa-mir-627, hsa-mir-628, hsa-mir-629, hsa-mir-630, hsa-mir-632, hsa-mir-636, hsa-mir-639, hsa-mir-640, hsa-mir-641, hsa-mir-642a, hsa-mir-643, hsa-mir-644a, hsa-mir-647, hsa-mir-6501, hsa-mir-6505, hsa-mir-6506, hsa-mir-6508, hsa-mir-6509, hsa-mir-6511a-1, hsa-mir-6511b-1, hsa-mir-6512, hsa-mir-6514, hsa-mir-6515, hsa-mir-6516, hsa-mir-652,
hsa-mir-6529, hsa-mir-658, hsa-mir-659, hsa-mir-660, hsa-mir-661, hsa-mir-664a, hsa-mir-664b, hsa-mir-671, hsa-mir-6719, hsa-mir-6721, hsa-mir-6728, hsa-mir-6729, hsa-mir-6732, hsa-mir-6733, hsa-mir-6735, hsa-mir-6736, hsa-mir-6737, hsa-mir-6738, hsa-mir-6739, hsa-mir-6740, hsa-mir-6741, hsa-mir-6742, hsa-mir-6743, hsa-mir-6745, hsa-mir-6747,
hsa-mir-6748, hsa-mir-6749, hsa-mir-6750, hsa-mir-6751, hsa-mir-6752, hsa-mir-6753, hsa-mir-6755, hsa-mir-6757, hsa-mir-6758, hsa-mir-6759, hsa-mir-6766, hsa-mir-6768, hsa-mir-6769b, hsa-mir-6770-1, hsa-mir-6770-3, hsa-mir-6773, hsa-mir-6776, hsa-mir-6778, hsa-mir-6780a, hsa-mir-6780b, hsa-mir-6781, hsa-mir-6782, hsa-mir-6783, hsa-mir-6785, hsa-mir-6786,
hsa-mir-6789, hsa-mir-6790, hsa-mir-6796, hsa-mir-6797, hsa-mir-6798, hsa-mir-6799, hsa-mir-6800, hsa-mir-6801, hsa-mir-6802, hsa-mir-6803, hsa-mir-6804, hsa-mir-6805, hsa-mir-6806, hsa-mir-6807, hsa-mir-6810, hsa-mir-6812, hsa-mir-6817, hsa-mir-6820, hsa-mir-6822, hsa-mir-6823, hsa-mir-6824, hsa-mir-6825, hsa-mir-6826, hsa-mir-6829, hsa-mir-6831,
hsa-mir-6832, hsa-mir-6833, hsa-mir-6834, hsa-mir-6835, hsa-mir-6837, hsa-mir-6838, hsa-mir-6839, hsa-mir-6840, hsa-mir-6842, hsa-mir-6843, hsa-mir-6844, hsa-mir-6847, hsa-mir-6848, hsa-mir-6849, hsa-mir-6850, hsa-mir-6851, hsa-mir-6852, hsa-mir-6853, hsa-mir-6854, hsa-mir-6855, hsa-mir-6856, hsa-mir-6857, hsa-mir-6860, hsa-mir-6861, hsa-mir-6862-1,
hsa-mir-6862-2, hsa-mir-6864, hsa-mir-6865, hsa-mir-6866, hsa-mir-6868, hsa-mir-6870, hsa-mir-6873, hsa-mir-6874, hsa-mir-6875, hsa-mir-6877, hsa-mir-6878, hsa-mir-6879, hsa-mir-6882, hsa-mir-6883, hsa-mir-6884, hsa-mir-6885, hsa-mir-6886, hsa-mir-6889, hsa-mir-6890, hsa-mir-6892, hsa-mir-6894, hsa-mir-6895, hsa-mir-7-1, hsa-mir-7106, hsa-mir-7107,
hsa-mir-7108, hsa-mir-7109, hsa-mir-7110, hsa-mir-7111, hsa-mir-7113, hsa-mir-760, hsa-mir-761, hsa-mir-762, hsa-mir-766, hsa-mir-7703, hsa-mir-7705, hsa-mir-7706, hsa-mir-7845, hsa-mir-7851, hsa-mir-7855, hsa-mir-7856, hsa-mir-7974, hsa-mir-7976, hsa-mir-8055, hsa-mir-8063, hsa-mir-8066, hsa-mir-8072, hsa-mir-8075, hsa-mir-8077, hsa-mir-8085,
hsa-mir-8086, hsa-mir-877, hsa-mir-922, hsa-mir-92a-1, hsa-mir-92b, hsa-mir-93, hsa-mir-933, hsa-mir-935, hsa-mir-939, hsa-mir-940, hsa-mir-942, hsa-mir-943, hsa-mir-95, hsa-mir-9718, hsa-mir-98, hsa-mir-9898, hsa-mir-99a

microRNA set: SUPT5H
